Organism: Homo sapiens
Source: Probes & Drugs

Targets (4):
- MMP9 (matrix metallopeptidase 9): biochemical pActivity 8.14
- MMP2 (matrix metallopeptidase 2): biochemical pActivity 8.21
- MMP1 (matrix metallopeptidase 1): biochemical pActivity 5.28
- STXA: biochemical pActivity 4.73

Compound: N-(2-HYDROXYPHENYL)CINNAMAMIDE
